Gene list: CLEC4G
Species: Homo sapiens
Database: Harmonizome dataset Pathway Commons Protein-Protein Interactions
Description: C-type lectin domain family 4, member G. This gene encodes a glycan-binding receptor and member of the C-type lectin family which plays a role in the T-cell immune response. Multiple transcript variants encoding different isoforms have been found for this gene. [provided by RefSeq, Oct 2011] (NCBI Entrez Gene Database, 339390)
Link: http://www.ncbi.nlm.nih.gov/gene/339390
Set type: interacting protein
Association: protein-protein associations from low-throughput or high-throughput protein-protein interaction data
Measurement: association by data aggregation

Genes (20):
CPN1, IFI35, NUP214, MAP3K11, SHBG, RNF7, WBP2, CAPN1, APOH, AZU1, PRDX1, FTL, ARSA, ASGR1, EIF6, PKLR, APOA1, EIF3I, GEM, RPSA
